RP11-820
Homo sapiens, LncTarD

Positively regulated targets (1):
- MYOD1 (myogenic differentiation 1): Open-angle glaucoma, ceRNA(miR-3178), oxidative stress(+); PMID 31495061
